epiphysis (part 1 of 2)
Danio rerio, Alliance of Genome Resources curated wild-type expression

A circumscribed swelling, includes the pineal primordium that appears late in the segmentation period in the dorsal midline of the diencephalon.  It is located directly rostral to the posterior commissure and dorsal to the habenular commissure.

Identifier: ZFA:0000019
Synonyms: corpus pineale; pineal gland; pineal organ
Parent terms: is a anatomical entity; is a multi-tissue structure; part of visual system; part of endocrine system; part of pineal complex
Child terms with annotated genes: epiphyseal cluster (2); pinealocyte (5)
Aspect: zebrafish anatomy

Genes expressed here (606):
- aacs: (Pharyngula:Prim-15, RNA in situ); (Pharyngula:Prim-5, RNA in situ); 6 more
- aanat1: (Pharyngula:Prim-25, RNA in situ); (Pharyngula:High-pec, RNA in situ); 6 more
- aanat2: (Pharyngula:Prim-5, RNA in situ) PMID:23684812; (Pharyngula:Prim-5, RNA in situ); 44 more
- abca1a: (Segmentation:20-25 somites, RNA in situ); (Segmentation:26+ somites, RNA in situ); 1 more
- abca5: (Pharyngula:High-pec, RNA in situ); (Pharyngula:Prim-25, RNA in situ); 5 more
- abhd3: (Pharyngula:Prim-25, RNA in situ); (Pharyngula:Prim-15, RNA in situ); 6 more
- aclya: (Pharyngula:High-pec, RNA in situ); (Segmentation:26+ somites, RNA in situ); 5 more
- acsl4a: (Pharyngula:Prim-5, RNA in situ); (Pharyngula:Prim-15, RNA in situ); 3 more
- adcyap1a: (Adult, immunohistochemistry) PMID:19235874
- adgrv1: (Pharyngula:Prim-5, RNA in situ) PMID:15979825
- adka: (Hatching:Long-pec, RNA in situ); (Pharyngula:High-pec, RNA in situ)
- agpat3: (Pharyngula:Prim-5, RNA in situ); (Segmentation:20-25 somites, RNA in situ); 1 more
- agrn: (Pharyngula:Prim-5, RNA in situ) PMID:18327763
- ahcyl1: (Segmentation:26+ somites, RNA in situ); (Hatching:Long-pec, RNA in situ); 5 more
- akip1: (Pharyngula:Prim-25, RNA in situ); (Pharyngula:Prim-15, RNA in situ)
- alcama: (Segmentation:14-19 somites, RNA in situ); (Segmentation:20-25 somites, RNA in situ); 3 more
- aldh2.2: (Segmentation:20-25 somites, RNA in situ); (Pharyngula:Prim-5, RNA in situ); 3 more
- aldocb: (Pharyngula:High-pec, RNA in situ); (Pharyngula:Prim-15, RNA in situ); 5 more
- alg9: (Segmentation:20-25 somites, RNA in situ); (Pharyngula:High-pec, RNA in situ); 5 more
- alpl: (Pharyngula:Prim-5, RNA in situ); (Segmentation:26+ somites, RNA in situ); 1 more
- anos1b: (Hatching:Long-pec, RNA in situ) PMID:10585565
- ap2m1a: (Pharyngula:Prim-5, RNA in situ); (Segmentation:20-25 somites, RNA in situ); 3 more
- ar: (Hatching:Long-pec, RNA in situ) PMID:33436952
- arhgap1: (Segmentation:26+ somites, RNA in situ); (Pharyngula:Prim-5, RNA in situ); 3 more
- arl3l1: (Pharyngula:Prim-25, RNA in situ); (Larval:Day 5, RNA in situ); 6 more
- arl3l2: (Pharyngula:Prim-25, RNA in situ); (Pharyngula:Prim-15, RNA in situ); 8 more
- arl4aa (ARF like GTPase 4Aa): (Pharyngula:Prim-15, RNA in situ); (Segmentation:26+ somites, RNA in situ); 3 more
- arr3a: (Pharyngula:Prim-15, RNA in situ); (Larval:Day 4, RNA in situ) PMID:16039565; 8 more
- arr3b: (Pharyngula:Prim-25, RNA in situ); (Pharyngula:Prim-15, RNA in situ); 6 more
- ascl1a: (Pharyngula:Prim-25, RNA in situ); (Segmentation:26+ somites, RNA in situ); 10 more
- asip2b: (Larval:Day 4, RNA in situ) PMID:20980662; (Adult, RNA in situ) PMID:31178320; 6 more
- asmt: (Larval:Day 6, RNA in situ) PMID:35233929; (Larval:Day 6, RT-PCR) PMID:35233929
- atp1a3a: (Hatching:Pec-fin, RNA in situ) PMID:23400780; (Segmentation:20-25 somites, RNA in situ); 3 more
- atp1a3al: (Segmentation:14-19 somites, RNA in situ); (Hatching:Long-pec, RNA in situ); 1 more
- atp1a3b: (Hatching:Long-pec, RNA in situ); (Pharyngula:Prim-25, RNA in situ); 3 more
- atp1b1a: (Segmentation:20-25 somites, RNA in situ); (Pharyngula:Prim-15, RNA in situ); 3 more
- atp1b1b: (Hatching:Long-pec, RNA in situ); (Pharyngula:Prim-25, RNA in situ); 2 more
- atp1b2a: (Pharyngula:Prim-5, RNA in situ); (Pharyngula:Prim-25, RNA in situ); 6 more
- atp1b2b: (Segmentation:26+ somites, RNA in situ); (Pharyngula:Prim-15, RNA in situ); 5 more
- atp1b3a: (Segmentation:14-19 somites, RNA in situ); (Pharyngula:Prim-15, RNA in situ); 8 more
- atp1b3b: (Segmentation:20-25 somites, RNA in situ); (Segmentation:26+ somites, RNA in situ); 4 more
- atp2b3a: (Pharyngula:Prim-5, RNA in situ); (Pharyngula:Prim-25, RNA in situ); 5 more
- atp5mj: (Pharyngula:Prim-15, RNA in situ); (Pharyngula:Prim-25, RNA in situ); 5 more
- atp6ap2: (Pharyngula:Prim-5, RNA in situ); (Pharyngula:Prim-15, RNA in situ); 3 more
- atp6v0ca: (Segmentation:20-25 somites, RNA in situ); (Segmentation:26+ somites, RNA in situ); 3 more
- atp6v0cb: (Pharyngula:Prim-5, RNA in situ); (Pharyngula:Prim-25, RNA in situ); 1 more
- atp6v0d1: (Segmentation:20-25 somites, RNA in situ); (Pharyngula:Prim-25, RNA in situ); 3 more
- atp6v0e2: (Segmentation:20-25 somites, RNA in situ); (Pharyngula:Prim-15, RNA in situ); 5 more
- atp6v1aa: (Segmentation:26+ somites, RNA in situ); (Pharyngula:Prim-5, RNA in situ); 3 more
- atp6v1b2a: (Pharyngula:Prim-25, RNA in situ); (Pharyngula:Prim-15, RNA in situ); 3 more
- atp6v1d: (Pharyngula:Prim-15, RNA in situ); (Segmentation:20-25 somites, RNA in situ); 3 more
- atp6v1f: (Pharyngula:Prim-5, RNA in situ); (Segmentation:20-25 somites, RNA in situ); 1 more
- atp6v1g1: (Segmentation:20-25 somites, RNA in situ); (Pharyngula:Prim-15, RNA in situ); 5 more
- atp6v1h: (Pharyngula:Prim-15, RNA in situ); (Pharyngula:Prim-25, RNA in situ); 3 more
- avpr1ab (arginine vasopressin receptor 1Ab): (Hatching:Long-pec, RNA in situ) PMID:23830982
- b3galt2: (Segmentation:20-25 somites, RNA in situ); (Pharyngula:Prim-25, RNA in situ); 3 more
- bbs5 (Bardet-Biedl syndrome 5): (Segmentation:20-25 somites, RNA in situ); (Pharyngula:Prim-5, RNA in situ); 3 more
- bcat1: (Pharyngula:Prim-15, RNA in situ); (Pharyngula:Prim-5, RNA in situ); 5 more
- bhlhe40: (Hatching:Long-pec, RNA in situ) PMID:23284293; (Hatching:Long-pec, RNA in situ) PMID:16678499; 13 more
- bhlhe41: (Larval:Protruding-mouth, RNA in situ) PMID:19578937; (Segmentation:26+ somites, RNA in situ) PMID:19578937; 4 more
- bmp1a (bone morphogenetic protein 1a): (Pharyngula:Prim-5, RNA in situ) PMID:16824737
- bmp2a: (Segmentation:20-25 somites, RNA in situ) PMID:21558377; (Segmentation:10-13 somites, RNA in situ) PMID:21558377; 2 more
- bmp7a: (Pharyngula:Prim-5, RNA in situ) PMID:10662635
- bmper: (Segmentation:14-19 somites, RNA in situ) PMID:16439480; (Hatching:Long-pec, RNA in situ) PMID:16439480; 4 more
- boc: (Segmentation:20-25 somites, RNA in situ) PMID:15776441
- bokb: (Pharyngula:Prim-15, RNA in situ); (Pharyngula:Prim-5, RNA in situ); 3 more
- bsx (brain specific homeobox): (Hatching:Long-pec, RNA in situ) PMID:31602413; (Larval:Protruding-mouth, RNA in situ) PMID:31602413; 7 more
- btg2: (Segmentation:26+ somites, RNA in situ); (Pharyngula:Prim-5, RNA in situ); 1 more
- ca2: (Pharyngula:Prim-25, RNA in situ); (Pharyngula:Prim-5, RNA in situ); 6 more
- ca8: (Pharyngula:Prim-15, RNA in situ); (Pharyngula:High-pec, RNA in situ); 7 more
- cacnb2b: (Larval:Protruding-mouth, RNA in situ) PMID:19035348; (Pharyngula:Prim-5, RNA in situ) PMID:19035348
- cadm1a: (Hatching:Long-pec, RNA in situ) PMID:18095341
- cadm1b: (Segmentation:20-25 somites, RNA in situ); (Hatching:Long-pec, RNA in situ) PMID:18095341; 6 more
- cadm2a: (Larval:Day 5, immunohistochemistry) PMID:21456004; (Hatching:Long-pec, RNA in situ) PMID:18095341
- cadm2b: (Hatching:Long-pec, RNA in situ) PMID:18095341
- cadm3: (Larval:Day 5, immunohistochemistry) PMID:21456004; (Hatching:Long-pec, RNA in situ) PMID:18095341
- cadm4: (Pharyngula:Prim-15, RNA in situ); (Segmentation:26+ somites, RNA in situ); 6 more
- calm1a: (Segmentation:20-25 somites, RNA in situ); (Pharyngula:Prim-5, RNA in situ); 1 more
- calm1b: (Segmentation:26+ somites, RNA in situ); (Segmentation:20-25 somites, RNA in situ); 4 more
- calm2a (calmodulin 2a (phosphorylase kinase, delta)): (Segmentation:26+ somites, RNA in situ); (Segmentation:20-25 somites, RNA in situ); 1 more
- calr (calreticulin): (Pharyngula:Prim-15, RNA in situ); (Pharyngula:Prim-25, RNA in situ)
- calr3b: (Segmentation:26+ somites, RNA in situ); (Segmentation:20-25 somites, RNA in situ); 1 more
- camk1gb: (Larval:Day 5, RNA in situ) PMID:23284293; (Larval:Day 5, RNA in situ); 11 more
- camk2g1: (Segmentation:26+ somites, RNA in situ); (Segmentation:20-25 somites, RNA in situ); 5 more
- camk2n2b: (Hatching:Long-pec, RNA in situ) PMID:20925123
- cars2: (Hatching:Long-pec, RNA in situ) PMID:33436952
- casp3a: (Hatching:Long-pec, RNA in situ) PMID:16769228
- casz1: (Pharyngula:Prim-15, RNA in situ); (Segmentation:26+ somites, RNA in situ); 5 more
- ccbe1: (Pharyngula:Prim-25, RNA in situ) PMID:19287381; (Pharyngula:Prim-5, RNA in situ) PMID:19287381
- ccdc85al: (Pharyngula:Prim-15, RNA in situ); (Segmentation:20-25 somites, RNA in situ); 3 more
- ccng2: (Segmentation:14-19 somites, RNA in situ)
- cd276: (Segmentation:14-19 somites, RNA in situ)
- cd9a: (Pharyngula:Prim-25, RNA in situ); (Pharyngula:Prim-15, RNA in situ)
- cdh6: (Pharyngula:Prim-15, RNA in situ) PMID:16258934; (Segmentation:14-19 somites, RNA in situ) PMID:16258934; 1 more
- celf5a: (Pharyngula:Prim-25, RNA in situ); (Pharyngula:Prim-5, RNA in situ); 3 more
- celsr2: (Hatching:Long-pec, RNA in situ) PMID:35213071; (Larval:Protruding-mouth, RNA in situ) PMID:35213071
- cetn4: (Hatching:Long-pec, RNA in situ); (Segmentation:26+ somites, RNA in situ); 5 more
- chac1: (Segmentation:20-25 somites, RNA in situ); (Pharyngula:Prim-5, RNA in situ); 1 more
- chd7: (Larval:Day 4, RNA in situ) PMID:27418670
- chrna6: (Pharyngula:Prim-5, RNA in situ) PMID:19301390; (Larval:Day 4, RNA in situ) PMID:19301390; 2 more
- chst13: (Pharyngula:Prim-25, RNA in situ) PMID:25793894; (Pharyngula:Prim-5, RNA in situ) PMID:25793894
- ckbb (creatine kinase, brain b): (Pharyngula:Prim-15, RNA in situ); (Hatching:Long-pec, RNA in situ); 2 more
- cldn5a: (Segmentation:20-25 somites, RNA in situ); (Pharyngula:Prim-25, RNA in situ); 5 more
- cldni: (Larval:Day 5, RNA in situ); (Pharyngula:High-pec, RNA in situ); 1 more
- cldnk: (Hatching:Long-pec, RNA in situ) PMID:22020875; (Larval:Protruding-mouth, RNA in situ) PMID:22020875
- cnp: (Pharyngula:Prim-15, RNA in situ); (Pharyngula:Prim-25, RNA in situ)
- cnrip1a: (Pharyngula:Prim-5, RNA in situ) PMID:28687732
- col14a1a: (Pharyngula:Prim-5, RNA in situ) PMID:23325806; (Segmentation:14-19 somites, RNA in situ)
- col18a1a: (Pharyngula:High-pec, RNA in situ); (Hatching:Long-pec, RNA in situ)
- cox4i2: (Segmentation:20-25 somites, RNA in situ); (Hatching:Long-pec, RNA in situ); 5 more
- cplx4a: (Hatching:Long-pec, immunohistochemistry) PMID:23658160; (Larval:Day 5, immunohistochemistry) PMID:20809954
- crb2a: (Pharyngula:Prim-15, RNA in situ) PMID:17092952
- crb2b: (Hatching:Long-pec, RNA in situ) PMID:16713951; (Pharyngula:Prim-15, RNA in situ) PMID:17092952; 1 more
- crhb: (Hatching:Long-pec, RNA in situ) PMID:17912740; (Larval:Protruding-mouth, RNA in situ) PMID:25478689; 2 more
- crispld1b: (Hatching:Long-pec, RNA in situ); (Pharyngula:High-pec, RNA in situ)
- crmp1: (Pharyngula:Prim-5, RNA in situ) PMID:21628002; (Pharyngula:Prim-5, RNA in situ) PMID:15922676
- crx: (Segmentation:14-19 somites, RNA in situ); (Segmentation:20-25 somites, RNA in situ); 16 more
- csnk1da: (Larval:Day 5, expression assay) PMID:23349822
- csnk1db: (Larval:Day 5, expression assay) PMID:23349822
- csnk1e: (Pharyngula:Prim-5, RNA in situ) PMID:18064361
- csrnp1b: (Segmentation:14-19 somites, RNA in situ) PMID:19544579
- ctbp2a: (Larval:Protruding-mouth, RNA in situ) PMID:15673675; (Segmentation:26+ somites, RNA in situ); 3 more
- ctsf: (Hatching:Long-pec, RNA in situ); (Pharyngula:Prim-25, RNA in situ); 5 more
- cxadr (CXADR cell adhesion molecule): (Pharyngula:Prim-15, RNA in situ); (Pharyngula:Prim-5, RNA in situ); 4 more
- cxcl14: (Hatching:Long-pec, RNA in situ); (Segmentation:20-25 somites, RNA in situ); 5 more
- cxcr4b: (Pharyngula:Prim-5, RNA in situ) PMID:11731248; (Pharyngula:Prim-15, RNA in situ) PMID:11731248
- cyp2y3: (Pharyngula:High-pec, RNA in situ); (Hatching:Long-pec, RNA in situ)
- dag1: (Pharyngula:Prim-15, RNA in situ) PMID:18632251
- dbpa: (Hatching:Long-pec, RNA in situ) PMID:20854132; (Hatching:Pec-fin, RNA in situ) PMID:20854132
- dbpb: (Hatching:Pec-fin, RNA in situ) PMID:20854132
- dcc: (Pharyngula:Prim-15, RNA in situ) PMID:11677060; (Segmentation:14-19 somites, RNA in situ) PMID:11677060; 1 more
- ddc: (Larval:Day 6, RNA in situ) PMID:35233929; (Hatching:Long-pec, RNA in situ) PMID:23940784; 2 more
- desi1a: (Segmentation:26+ somites, RNA in situ); (Segmentation:20-25 somites, RNA in situ); 1 more
- dipk2aa: (Pharyngula:Prim-5, RNA in situ); (Segmentation:26+ somites, RNA in situ); 1 more
- dla: (Segmentation:14-19 somites, RNA in situ); (Larval:Protruding-mouth, RNA in situ) PMID:16487754
- dmbx1a: (Hatching:Long-pec, RNA in situ) PMID:16733737; (Pharyngula:Prim-5, RNA in situ) PMID:16733737
- dmxl2: (Segmentation:10-13 somites, RNA in situ) PMID:24802872; (Segmentation:20-25 somites, RNA in situ); 3 more
- dnaja: (Segmentation:20-25 somites, RNA in situ); (Pharyngula:High-pec, RNA in situ); 3 more
- dnajc5aa: (Segmentation:20-25 somites, RNA in situ); (Segmentation:26+ somites, RNA in situ); 1 more
- dnm1a: (Pharyngula:Prim-5, RNA in situ) PMID:37031448
- dpf2: (Pharyngula:Prim-5, RNA in situ) PMID:23684812
- dpysl2b: (Pharyngula:Prim-5, RNA in situ) PMID:15922676; (Segmentation:14-19 somites, RNA in situ) PMID:15922676
- dpysl3: (Pharyngula:Prim-5, RNA in situ) PMID:15922676
- dpysl4: (Pharyngula:Prim-5, RNA in situ) PMID:15922676
- dpysl5a: (Pharyngula:Prim-5, RNA in situ) PMID:15922676
- dpysl5b: (Pharyngula:Prim-5, RNA in situ) PMID:15922676
- drd2a: (Pharyngula:Prim-5, RNA in situ) PMID:23285158; (Pharyngula:Prim-5, RNA in situ) PMID:15188433; 1 more
- drd2l: (Pharyngula:Prim-25, RNA in situ) PMID:15188433
- drd4a: (Pharyngula:Prim-25, RNA in situ) PMID:16764679; (Pharyngula:Prim-5, RNA in situ) PMID:16764679
- dre-mir-183: (Larval:Days 7-13, RNA in situ) PMID:15919954; (Larval:Day 5, RNA in situ) PMID:17711588; 2 more
- dre-mir-96: (Larval:Day 5, RNA in situ) PMID:15919954
- dusp4: (Pharyngula:Prim-5, RNA in situ); (Segmentation:26+ somites, RNA in situ); 1 more
- dusp8a: (Segmentation:26+ somites, RNA in situ); (Pharyngula:Prim-15, RNA in situ); 3 more
- eef2l2: (Hatching:Long-pec, RNA in situ); (Pharyngula:High-pec, RNA in situ)
- efhc2: (Pharyngula:Prim-5, RNA in situ) PMID:30349665; (Hatching:Long-pec, RNA in situ) PMID:30349665; 1 more
- ehd1b: (Segmentation:20-25 somites, RNA in situ); (Segmentation:26+ somites, RNA in situ); 1 more
- ell2: (Segmentation:26+ somites, RNA in situ); (Segmentation:14-19 somites, RNA in situ); 4 more
- elovl4b (ELOVL fatty acid elongase 4b): (Larval:Day 5, RNA in situ); (Pharyngula:Prim-15, RNA in situ); 8 more
- emilin1a: (Pharyngula:Prim-25, RNA in situ); (Segmentation:20-25 somites, RNA in situ); 5 more
- emx1: (Segmentation:20-25 somites, RNA in situ) PMID:16525940
- eno1a: (Pharyngula:High-pec, RNA in situ); (Segmentation:26+ somites, RNA in situ); 5 more
- epb41l5: (Pharyngula:Prim-15, RNA in situ) PMID:17092952
- ephb3a: (Pharyngula:Prim-5, RNA in situ); (Segmentation:20-25 somites, RNA in situ); 6 more
- ephb4a: (Pharyngula:Prim-25, RNA in situ); (Pharyngula:Prim-15, RNA in situ)
- eps8a: (Pharyngula:Prim-25, RNA in situ); (Pharyngula:Prim-5, RNA in situ); 5 more
- esama: (Hatching:Long-pec, RNA in situ) PMID:19504456
- esrra (estrogen related receptor alpha): (Segmentation:26+ somites, RNA in situ); (Pharyngula:Prim-5, RNA in situ); 3 more
- esrrb: (Pharyngula:Prim-5, RNA in situ) PMID:17997606; (Pharyngula:Prim-5, RNA in situ); 4 more
- esrrd: (Pharyngula:Prim-15, RNA in situ); (Pharyngula:Prim-25, RNA in situ)
- esrrga (estrogen related receptor gamma a): (Pharyngula:Prim-25, RNA in situ) PMID:15876195; (Segmentation:26+ somites, RNA in situ); 3 more
- etv5a (ETS variant transcription factor 5a): (Pharyngula:Prim-15, RNA in situ); (Pharyngula:Prim-5, RNA in situ); 3 more
- etv5b: (Pharyngula:Prim-25, RNA in situ) PMID:23250211; (Segmentation:26+ somites, RNA in situ); 5 more
- evla: (Pharyngula:Prim-25, RNA in situ); (Segmentation:26+ somites, RNA in situ); 3 more
- evx1: (Segmentation:14-19 somites, RNA in situ); (Segmentation:14-19 somites, RNA in situ) PMID:11091087
- exorh: (Pharyngula:Prim-5, RNA in situ) PMID:16497800; (Pharyngula:Prim-5, RNA in situ) PMID:31602413; 26 more
- ezrb: (Pharyngula:Prim-15, RNA in situ); (Hatching:Long-pec, RNA in situ); 6 more
- faimb: (Larval:Day 5, RNA in situ); (Pharyngula:Prim-25, RNA in situ); 6 more
- fam110b: (Segmentation:20-25 somites, RNA in situ); (Segmentation:26+ somites, RNA in situ); 1 more
- fbxo25: (Segmentation:26+ somites, RNA in situ); (Segmentation:20-25 somites, RNA in situ); 3 more
- fez1: (Pharyngula:Prim-5, RNA in situ); (Segmentation:20-25 somites, RNA in situ); 1 more
- fgf16: (Pharyngula:Prim-5, RNA in situ) PMID:25357195
- fgf8a: (Hatching:Long-pec, RNA in situ) PMID:19782672; (Hatching:Long-pec, RNA in situ) PMID:25934698
- fgfr1a: (Pharyngula:Prim-5, RNA in situ); (Segmentation:26+ somites, RNA in situ); 1 more
- fign: (Pharyngula:Prim-15, RNA in situ); (Hatching:Long-pec, RNA in situ); 5 more
- fkbp16: (Hatching:Long-pec, RNA in situ); (Segmentation:26+ somites, RNA in situ); 6 more
- fkbp3: (Pharyngula:Prim-25, RNA in situ); (Pharyngula:Prim-15, RNA in situ)
- flot1a: (Segmentation:26+ somites, RNA in situ) PMID:15690489
- flot1b: (Pharyngula:High-pec, RNA in situ); (Hatching:Long-pec, RNA in situ)
- fmnl2a: (Pharyngula:Prim-5, RNA in situ) PMID:23072729
- foxd3: (Pharyngula:Prim-5, RNA in situ) PMID:18068699
- foxj1b: (Hatching:Long-pec, RNA in situ) PMID:18956329
- foxq2: (Adult, RT-PCR) PMID:34613771
- fryb: (Pharyngula:Prim-15, RNA in situ); (Segmentation:26+ somites, RNA in situ); 4 more
- fsta (follistatin a): (Pharyngula:Prim-5, RNA in situ) PMID:18055165
- fstl1b: (Pharyngula:Prim-25, RNA in situ) PMID:16890217
- fxyd6: (Segmentation:26+ somites, RNA in situ); (Pharyngula:High-pec, RNA in situ); 5 more
- gadd45ga: (Segmentation:26+ somites, RNA in situ); (Pharyngula:Prim-5, RNA in situ); 6 more
- galnt18b: (Pharyngula:Prim-5, RNA in situ) PMID:25026003
- gap43: (Segmentation:26+ somites, RNA in situ); (Adult, immunohistochemistry) PMID:18655843; 4 more
- gapdhs: (Segmentation:26+ somites, RNA in situ); (Pharyngula:Prim-5, RNA in situ); 1 more
- gipc2: (Pharyngula:Prim-25, RNA in situ); (Pharyngula:Prim-15, RNA in situ)
- gjc4b: (Pharyngula:Prim-15, RNA in situ); (Pharyngula:Prim-25, RNA in situ)
- gnat1: (Larval:Protruding-mouth, RNA in situ) PMID:17070801; (Larval:Protruding-mouth, RNA in situ) PMID:29945867
- gnat2: (Larval:Protruding-mouth, RNA in situ) PMID:17070801; (Larval:Protruding-mouth, RNA in situ) PMID:29945867
- gnb3a: (Pharyngula:Prim-25, RNA in situ); (Pharyngula:Prim-15, RNA in situ); 5 more
- gnb3b: (Pharyngula:Prim-5, RNA in situ); (Pharyngula:Prim-15, RNA in situ); 6 more
- gnb5b: (Larval:Day 5, RNA in situ); (Pharyngula:High-pec, RNA in situ); 6 more
- gngt1: (Pharyngula:Prim-15, RNA in situ); (Pharyngula:Prim-5, RNA in situ); 10 more
- gngt2a: (Pharyngula:Prim-15, RNA in situ); (Pharyngula:High-pec, RNA in situ); 7 more
- gpc6a (glypican 6a): (Pharyngula:Prim-5, RNA in situ) PMID:24244720; (Segmentation:20-25 somites, RNA in situ) PMID:24244720
- gpia: (Segmentation:20-25 somites, RNA in situ); (Pharyngula:Prim-25, RNA in situ); 5 more
- gpm6ab: (Pharyngula:Prim-5, RNA in situ) PMID:16289898
- gpm6ba (glycoprotein M6Ba): (Pharyngula:Prim-5, RNA in situ) PMID:16289898
- gpr146: (Pharyngula:Prim-15, RNA in situ); (Segmentation:26+ somites, RNA in situ); 3 more
- gpr22a: (Pharyngula:Prim-25, RNA in situ); (Segmentation:26+ somites, RNA in situ); 3 more
- gpx4b: (Segmentation:26+ somites, RNA in situ); (Pharyngula:Prim-15, RNA in situ); 5 more
- grk1a: (Adult, RT-PCR) PMID:16787417
- grk1b: (Adult, RNA in situ) PMID:33579376; (Adult, RT-PCR) PMID:16787417
- grk7a: (Larval:Day 4, RNA in situ) PMID:16039565; (Adult, RT-PCR) PMID:16787417; 1 more
- grk7b: (Larval:Day 4, RNA in situ) PMID:16039565; (Adult, RT-PCR) PMID:16787417; 1 more
- grm1b: (Larval:Day 5, RNA in situ) PMID:23047810
- grm2b: (Larval:Protruding-mouth, RNA in situ) PMID:23047810; (Larval:Day 5, RNA in situ) PMID:23047810
- guk1b: (Pharyngula:Prim-5, RNA in situ); (Pharyngula:Prim-25, RNA in situ); 5 more
- hcrtr2: (Hatching:Long-pec, RNA in situ) PMID:19966231; (Adult, RNA in situ) PMID:19966231
- her13: (Segmentation:20-25 somites, RNA in situ) PMID:21586122
- her15.1: (Segmentation:20-25 somites, RNA in situ) PMID:21558377; (Segmentation:20-25 somites, RNA in situ); 3 more
- her2: (Segmentation:20-25 somites, RNA in situ) PMID:21558377
- her4.1: (Segmentation:20-25 somites, RNA in situ) PMID:21558377
- her4.2: (Segmentation:14-19 somites, RNA in situ); (Pharyngula:Prim-5, RNA in situ)
- her4.5: (Segmentation:14-19 somites, RNA in situ)
- hexa: (Segmentation:14-19 somites, RNA in situ)
- hk1: (Pharyngula:Prim-15, RNA in situ); (Pharyngula:Prim-25, RNA in situ); 3 more
- hlfa: (Hatching:Long-pec, RNA in situ) PMID:20854132; (Hatching:Pec-fin, RNA in situ) PMID:20854132
- hlfb: (Hatching:Pec-fin, RNA in situ) PMID:20854132; (Hatching:Long-pec, RNA in situ) PMID:20854132
- hmgcs1: (Pharyngula:Prim-15, RNA in situ); (Pharyngula:Prim-25, RNA in situ)
- hmox1b: (Pharyngula:Prim-5, RNA in situ); (Segmentation:20-25 somites, RNA in situ); 1 more
- hnrnpaba: (Larval:Protruding-mouth, RNA in situ)
- hoxd9a: (Pharyngula:Prim-25, RNA in situ); (Pharyngula:Prim-5, RNA in situ); 4 more
- hsp90aa1.2: (Pharyngula:High-pec, RNA in situ); (Hatching:Long-pec, RNA in situ); 5 more
- hspa5: (Pharyngula:Prim-5, RNA in situ) PMID:21920315
- hspb1: (Pharyngula:Prim-15, RNA in situ); (Pharyngula:Prim-25, RNA in situ)
- hspb8: (Pharyngula:Prim-15, RNA in situ) PMID:18161059; (Pharyngula:Prim-5, RNA in situ) PMID:18161059; 2 more
- iars1: (Hatching:Long-pec, RNA in situ) PMID:27426735
- id1: (Segmentation:20-25 somites, RNA in situ); (Segmentation:14-19 somites, RNA in situ)
- igfbp3: (Segmentation:20-25 somites, RNA in situ); (Pharyngula:Prim-25, RNA in situ); 4 more
- igfbp7: (Pharyngula:Prim-5, RNA in situ); (Segmentation:20-25 somites, RNA in situ); 1 more
- ikzf5: (Pharyngula:Prim-5, RNA in situ) PMID:23499657
- im:7142877: (Pharyngula:Prim-15, RNA in situ); (Segmentation:26+ somites, RNA in situ); 5 more
- im:7147630: (Segmentation:26+ somites, RNA in situ); (Segmentation:20-25 somites, RNA in situ); 1 more
- im:7149055: (Segmentation:20-25 somites, RNA in situ); (Pharyngula:Prim-5, RNA in situ); 1 more
- impa2: (Segmentation:26+ somites, RNA in situ); (Segmentation:20-25 somites, RNA in situ); 1 more
- impdh1a: (Larval:Day 5, RNA in situ); (Pharyngula:High-pec, RNA in situ); 1 more
- inaa (internexin neuronal intermediate filament protein, alpha a): (Hatching:Long-pec, immunohistochemistry) PMID:30387501; (Adult, immunohistochemistry) PMID:30387501; 4 more
- inab: (Pharyngula:Prim-5, RNA in situ); (Adult, immunohistochemistry) PMID:30387501; 7 more
- inpp5kb: (Larval:Day 5, RNA in situ) PMID:37184573; (Larval:Protruding-mouth, RNA in situ) PMID:37184573
- insm1a: (Pharyngula:Prim-5, RNA in situ) PMID:16487754; (Pharyngula:Prim-5, RNA in situ) PMID:31602413; 4 more
- insm1b: (Pharyngula:Prim-5, RNA in situ) PMID:16487754
- iqgap2: (Pharyngula:Prim-5, RNA in situ) PMID:26286209; (Pharyngula:Prim-25, RNA in situ) PMID:26286209
- irf2bp2a: (Pharyngula:Prim-5, RNA in situ); (Segmentation:26+ somites, RNA in situ); 1 more
- isl1a: (Pharyngula:Prim-5, RNA in situ) PMID:25357195; (Segmentation:20-25 somites, RNA in situ); 20 more
- ivns1abpa: (Hatching:Long-pec, RNA in situ); (Pharyngula:Prim-25, RNA in situ); 5 more
- kcnh1a: (Pharyngula:Prim-5, RNA in situ) PMID:22927438
- kcnma1b: (Larval:Protruding-mouth, RNA in situ) PMID:33728688; (Hatching:Long-pec, RNA in situ) PMID:33728688
- kctd12b: (Pharyngula:High-pec, RNA in situ); (Pharyngula:Prim-25, RNA in situ); 5 more
- kdm5bb: (Segmentation:14-19 somites, RNA in situ)
- khdrbs1a (KH RNA binding domain containing, signal transduction associated 1a): (Larval:Protruding-mouth, RNA in situ); (Hatching:Long-pec, RNA in situ); 2 more
- khdrbs2: (Pharyngula:Prim-5, RNA in situ) PMID:29354154
- kif5aa: (Pharyngula:Prim-5, RNA in situ) PMID:23684767
- kif5c: (Pharyngula:Prim-5, RNA in situ) PMID:23684767
- kita: (Segmentation:14-19 somites, RNA in situ); (Segmentation:14-19 somites, RNA in situ) PMID:10393121
- kitb: (Segmentation:26+ somites, RNA in situ); (Pharyngula:Prim-15, RNA in situ); 3 more
- kitlga: (Pharyngula:Prim-5, RNA in situ) PMID:17257055
- klc4: (Pharyngula:Prim-5, RNA in situ) PMID:36222498
- kpnb1: (Hatching:Long-pec, RNA in situ)
- laptm4b: (Segmentation:20-25 somites, RNA in situ); (Segmentation:26+ somites, RNA in situ); 6 more
- large2: (Segmentation:14-19 somites, RNA in situ) PMID:18632251; (Pharyngula:Prim-15, RNA in situ) PMID:18632251
- ldb2a: (Pharyngula:Prim-5, RNA in situ) PMID:9507128
- ldha: (Pharyngula:Prim-15, RNA in situ); (Pharyngula:Prim-25, RNA in situ)
- ldhba (lactate dehydrogenase Ba): (Pharyngula:High-pec, RNA in situ); (Hatching:Long-pec, RNA in situ)
- lft1: (Segmentation:26+ somites, RNA in situ) PMID:23201575; (Segmentation:26+ somites, RNA in situ) PMID:19531357
- lhx2b (LIM homeobox 2b): (Pharyngula:Prim-5, RNA in situ) PMID:16226737; (Segmentation:26+ somites, RNA in situ) PMID:16436624; 1 more
- lhx3: (Pharyngula:Prim-5, immunohistochemistry) PMID:9441677; (Pharyngula:Prim-15, RNA in situ) PMID:9441677; 9 more
- lhx9: (Hatching:Pec-fin, RNA in situ) PMID:33579692; (Larval:Day 5, RNA in situ) PMID:33579692; 6 more
- lmo4b: (Segmentation:14-19 somites, RNA in situ)
- lmx1al: (Hatching:Long-pec, RNA in situ) PMID:23942840; (Larval:Protruding-mouth, RNA in situ) PMID:23942840
- lrata: (Larval:Protruding-mouth, RNA in situ) PMID:17098734; (Pharyngula:Prim-5, RNA in situ) PMID:17098734; 1 more
- lrit1b: (Segmentation:26+ somites, RNA in situ); (Pharyngula:High-pec, RNA in situ); 6 more
- lrp5 (low density lipoprotein receptor-related protein 5): (Larval:Protruding-mouth, RNA in situ) PMID:26121341
- lrrc3b: (Hatching:Pec-fin, immunohistochemistry) PMID:25490391
- lrrc4.1: (Segmentation:26+ somites, RNA in situ); (Pharyngula:Prim-15, RNA in situ); 3 more
- lrrn1: (Segmentation:14-19 somites, RNA in situ); (Pharyngula:Prim-5, RNA in situ); 2 more
- lrrn3a: (Pharyngula:Prim-5, RNA in situ); (Segmentation:26+ somites, RNA in situ); 3 more
- lrrtm4l2: (Segmentation:26+ somites, RNA in situ); (Segmentation:20-25 somites, RNA in situ); 1 more
- ly6pge: (Larval:Protruding-mouth, RNA in situ) PMID:29196253; (Larval:Day 5, RT-PCR) PMID:29196253; 8 more
- lypd6: (Pharyngula:Prim-25, RNA in situ); (Hatching:Long-pec, RNA in situ); 2 more
- mak (male germ cell-associated kinase): (Pharyngula:Prim-5, RNA in situ) PMID:38813692
- maoa: (Adult, RNA in situ) PMID:16917825
- map1lc3a: (Pharyngula:Prim-5, RNA in situ); (Segmentation:26+ somites, RNA in situ); 1 more
- map1lc3b: (Segmentation:14-19 somites, RNA in situ)
- mapk1: (Pharyngula:Prim-15, RNA in situ); (Pharyngula:Prim-25, RNA in situ)
